GO term: translation initiation factor binding
Species: Xenopus tropicalis
Database: Gene Ontology annotations
Description: Binding to a translation initiation factor, any polypeptide factor involved in the initiation of ribosome-mediated translation.
Identifier: GO:0031369
Parent terms: is a protein binding
Child terms with annotated genes: eukaryotic initiation factor 4E binding (1); eukaryotic initiation factor 4G binding (3); eukaryotic initiation factor eIF2 binding (1)
Aspect: molecular function
Evidence codes: IBA biological aspect of ancestor; IEA electronic annotation

Genes annotated directly (8):
- eif2b5 (eukaryotic translation initiation factor 2B subunit epsilon): enables, IEA; IBA
- eif2s2 (eukaryotic translation initiation factor 2 subunit beta): enables, IBA
- eif3b (eukaryotic translation initiation factor 3 subunit B): enables, IEA
- eif3c (eukaryotic translation initiation factor 3 subunit C): enables, IEA; IBA
- eif3f (eukaryotic translation initiation factor 3 subunit F): enables, IEA; IBA
- gle1 (GLE1, RNA export mediator): enables, IBA
- polr2d (polymerase (RNA) II (DNA directed) polypeptide D): enables, IBA
- zpr1 (ZPR1 zinc finger): enables, IEA

Further genes annotated to more specific terms (5):
eif4ebp2 eif5 pabpc1 pabpc1l pabpc4
